# Golgi disassembly

Organism: Danio rerio
Source: Gene Ontology annotations
Aspect: biological process
Evidence codes: ISS sequence or structural similarity

A cellular process that results in the breakdown of a Golgi apparatus that contributes to Golgi inheritance.

Genes annotated directly (1):
- vrk1 (VRK serine/threonine kinase 1): involved in, ISS

Identifier: GO:0090166
Synonyms: Golgi apparatus disassembly
Parent terms: is a Golgi organization; is a organelle disassembly; part of Golgi inheritance
